CDK18
Homo sapiens, Harmonizome dataset Kinase Library Serine Threonine Kinome Atlas

cyclin-dependent kinase 18.  (NCBI Entrez Gene Database, 5129)

Set type: kinase
Association: substrate-kinase associations from high-thorughput phosphoproteomics data
Measurement: protein phosphorylation by PSPA

Genes (100):
HASPIN, CHAMP1, SACK1G, NECAB2, BBC3, PLEKHG2, PLEKHG5, FOXQ1, ATG2A, TANC1, LRFN4, EPS8L3, IRAK1, MICALL1, ANKRD34A, SNTB2, SNTB1, TNIP1, KMT2B, PML, CACNA1H, CBARP, PERM1, IQCE, TFPT,
INO80B, STRN4, HSPA12B, LSM11, SRP72, CEP89, ZNF608, ZMYM2, NUP35, CCDC137, SEMA4C, TXNRD3, TRIP10, LIN28B, CLIP3, ARHGAP9, ARHGAP4, RABEPK, BRSK1, ZNF777, FLJ22184, PRR14, PHLDB1, WIPF3, MRTFA,
RAD9A, DRD4, TIGD5, CNOT12, POM121, ULK1, CDT1, SRCAP, CEBPE, MAP3K11, ARHGAP22, FOXE1, NFATC4, TGFB1I1, COL14A1, PPP1R13L, KLHDC4, SPDL1, MARK4, MTX1, PHF20, CARMIL2, ZNF598, FBXO46, SCAF11,
ACVR2A, DGKQ, ARID5A, MYO9B, HMX2, MTCL1, REPIN1, SPEG, RPS6KA4, TNS1, PCDH1, CCDC86, MAST4, MAST3, KANK1, TMIGD2, TNRC18, ITPKB, PIK3R2, KCTD2, HELZ2, STK32C, MAST1, MAST2, PCDH7
